microRNA set: gamma-tubulin complex localization (GO:0033566)
Species: Mus musculus
Database: miEAA, GO Annotations indirect mature

microRNAs (26):
mmu-miR-10a-5p, mmu-miR-10b-5p, mmu-miR-1194, mmu-miR-1195, mmu-miR-1199-5p, mmu-miR-139-5p, mmu-miR-1912-3p, mmu-miR-1967, mmu-miR-298-5p, mmu-miR-3076-3p, mmu-miR-3089-5p, mmu-miR-31-5p, mmu-miR-339-5p, mmu-miR-340-5p, mmu-miR-363-5p, mmu-miR-431-5p, mmu-miR-5135, mmu-miR-665-3p, mmu-miR-666-3p, mmu-miR-669e-5p, mmu-miR-669f-3p, mmu-miR-694, mmu-miR-706, mmu-miR-709, mmu-miR-7b-5p,
mmu-miR-876-5p
